Organism: Homo sapiens
Source: Harmonizome dataset Pathway Commons Protein-Protein Interactions
Set type: interacting protein
Association: protein-protein associations from low-throughput or high-throughput protein-protein interaction data
Measurement: association by data aggregation

Genes (684):
ABLIM1, ABR, ACAP2, ACOT11, ACTN4, ADAM10, ADRM1, AFDN, AGAP3, AGK, AHNAK, AIDA, AKT1, AKT1S1, AKT2, AKT3, AMPD2, ANKRD11, ANKS1A, ANXA1, ANXA11, ANXA2, ANXA3, ANXA4, ANXA5,
ANXA6, ANXA7, ANXA9, AP1G1, AP1M2, AP2A1, AP2B1, AP3D1, ARAF, ARAP1, ARCN1, ARF1, ARF4, ARHGAP35, ARHGAP8, ARHGEF10L, ARHGEF2, ARL1, ARL2, ARL6IP1, ARL8A, ASAH1, ASPSCR1, ATG5, ATG7,
ATM, ATP6V0C, ATP6V0D1, ATP6V1A, ATP6V1B2, ATP6V1C1, ATP6V1C2, ATP6V1D, ATP6V1E1, ATP6V1G1, ATP6V1H, BAD, BAIAP2, BAZ1A, BAZ1B, BCAP29, BCAP31, BCAR1, BCCIP, BET1, BIN1, BIRC6, BLOC1S5, BLOC1S6, BLTP3B,
BRAF, C1QBP, CAB39, CACYBP, CADPS2, CALR, CAMKK1, CANX, CASK, CBL, CCDC50, CCDC6, CCND1, CD2AP, CDC25C, CDC42, CDC42BPB, CDC42EP1, CDC5L, CDIPT, CDK1, CDK16, CDK17, CDK18, CDK4,
CDK5, CENPV, CEP170, CEP170B, CEP250, CFL1, CGN, CHD3, CHD4, CHMP1A, CHMP1B, CHMP2A, CHMP2B, CHMP3, CHMP4B, CHMP4C, CHMP5, CHMP6, CHMP7, CHP1, CISD2, CKAP5, CLASP1, CLASP2, CLTA,
CLTC, CNN2, CNPY3, COG3, COG4, COMMD3, COPB1, COPB2, COPE, COPG1, COPZ1, CPNE1, CPNE3, CRTC1, CRTC2, CRTC3, CSNK1A1, CSNK2A2, CTNNB1, CTNND1, CYFIP2, CYLD, DCAF7, DCTN2, DCTN3,
DDX6, DENND1A, DENND4A, DENND4C, DGKK, DGKQ, DIAPH1, DIDO1, DMTN, DNAJB6, DNM2, DNMBP, DOCK1, DOCK11, DOCK5, DOCK6, DST, DUSP3, DYNC1H1, DYNC1I2, DYNC1LI2, ECSIT, EDC3, EGF, EGFR,
EHD1, EHD4, EIF2B1, EIF2B2, EIF2B3, EIF2B4, EIF2B5, EIF2D, EIF4E2, ELMO3, EPAS1, EPB41L2, EPB41L3, EPHA2, EPS15, EPS8, EPS8L2, EPS8L3, ERBB4, ERGIC1, ERGIC3, ERLIN1, ERLIN2, EXO1, EXOC1,
EXOC2, EXOC3, EXOC4, EXOC5, EXOC6, EXOC7, EXOC8, FAM53C, FARSB, FGD4, FLNB, FLOT1, FNBP1L, FOXO3, FRMPD3, FZD4, FZD5, FZD6, FZD8, GAA, GAPVD1, GARRE1, GBF1, GDI2, GIGYF1,
GIGYF2, GLYR1, GNA11, GNAI1, GNAI2, GNAI3, GNAS, GNB1, GOLIM4, GOLPH3, GOPC, GOSR1, GOSR2, GPRC5A, GRAP2, GRB2, GRIP1, GRIPAP1, GSK3B, HCFC1, HDAC4, HDAC5, HDAC7, HGS, HIF1A,
HLA-C, HOOK1, HSPA1B, HSPA8, HTT, ILKAP, INPP5F, IPCEF1, IQGAP1, IQGAP2, IQGAP3, IRS2, IRS4, IST1, JAK1, KCNN4, KIAA0930, KIAA1671, KIF1A, KIF1B, KIF1C, KIF20B, KIF23, KIF2A, KIF4A,
KIF5B, KIFC1, KLC1, KLC2, KLC3, KLC4, KRT31, KRT36, KRT85, KSR1, LAMP1, LARP1, LCP2, LGMN, LGR5, LIMA1, LIN7C, LMO7, LRCH4, LRIG1, LRP10, LRP5, LRP6, LSR, LUZP1,
MAD2L1, MAP2K1, MAP2K2, MAP2K3, MAP2K4, MAP3K2, MAPK1, MAPK14, MAPK3, MAPK7, MAPK8, MAPK8IP3, MAPKAPK3, MAPRE1, MARK1, MARK2, MARK3, MAST2, MAST3, MCM2, MOSPD2, MTMR12, MTOR, MTREX, MVP,
MYH9, MYO7B, MYOF, NADK, NAPG, NAV1, NBR1, NCAPG, NCKAP1, NCKIPSD, NELFA, NELFB, NF1, NIBAN2, NRAS, NRBP1, NSF, NSMCE3, NUDC, NUP50, OSBP, OSBPL10, OSBPL3, OTUB1, PAK4,
PARD3, PARP8, PDCD4, PDCD6, PDCD6IP, PDS5A, PDS5B, PDZD11, PFKFB2, PGAM5, PHB1, PHB2, PHLDB2, PI4KB, PIK3C2A, PIK3C2B, PIK3R1, PIN1, PITPNA, PITPNB, PJA1, PKN2, PKP2, PLA2G2A, PLA2G4A,
PLA2G4B, PLEC, PLEK2, PLEKHA2, PLEKHA5, PLEKHA7, PLEKHF2, PLEKHG3, PLEKHH1, PLIN3, PLS1, POLD3, PPFIA1, PPFIBP1, PPM1A, PPM1H, PPP1CA, PPP1CB, PPP1R7, PPP1R9B, PPP2CA, PPP2R5D, PPP4R3A, PPP5C, PRAF2,
PRKAB1, PRKAG1, PRKAR2A, PRKCD, PRKCI, PRKDC, PSEN1, PTEN, PTK2, PTP4A1, PTPN1, PTPN13, PTPN14, PTPN23, PUM1, R3HDM1, R3HDM2, RAB10, RAB11B, RAB11FIP1, RAB11FIP2, RAB13, RAB14, RAB17, RAB18,
RAB19, RAB1A, RAB21, RAB23, RAB2A, RAB33B, RAB35, RAB3GAP1, RAB43, RAB5A, RAB5B, RAB5C, RAB6A, RAB7A, RAB8A, RAB9A, RABAC1, RABEP1, RABL3, RABL6, RAC1, RACGAP1, RACK1, RAF1, RALA,
RALB, RALGPS2, RAN, RANBP1, RANBP17, RANGAP1, RAP1A, RAP1GDS1, RAP2B, RAPGEF4, RAPGEF6, RASAL2, RASGRF1, RASL11A, RASSF8, RBX1, REEP1, REEP4, RHEB, RHOA, RHOT1, RHOT2, RICTOR, RIF1, RIMS1,
RINT1, RMND1, RNF128, RNF41, RPS27A, RPS6KA5, RRAS2, RSF1, RSU1, RTKN, RTN3, SACK1B, SACM1L, SAMD4A, SAMD4B, SAR1A, SCAMP1, SCAMP2, SCAMP3, SCARB2, SCFD1, SCFD2, SCP2, SDF4, SEC22B,
SEC23A, SEC31A, SEC61A1, SEC61B, SEL1L, SEPTIN10, SEPTIN11, SEPTIN14, SEPTIN2, SEPTIN7, SEPTIN8, SEPTIN9, SFN, SFT2D3, SGK3, SH3PXD2A, SH3RF1, SH3RF3, SHB, SHKBP1, SHROOM2, SHROOM3, SIGMAR1, SIPA1L2, SIPA1L3,
SKP1, SLBP, SLC25A33, SLC25A6, SLC30A9, SMAD2, SMAD4, SMC1A, SMC2, SMC3, SMC4, SNAP23, SNF8, SNPH, SNX1, SNX12, SNX13, SNX14, SNX2, SNX3, SNX4, SNX5, SORBS1, SORBS2, SPECC1L,
SPP1, SPTBN1, SRC, SRGAP2, STAG1, STAM, STAM2, STAMBP, STAMBPL1, STARD10, STARD5, STAT1, STAT3, STAT6, STEAP3, STK3, STOML2, STX12, STX16, STX17, STX18, STX3, STX4, STX5, STXBP2,
STXBP3, SWAP70, SYK, SYNE2, SYNJ2BP, TAGLN2, TANC2, TAP1, TAP2, TARDBP, TBC1D1, TBC1D22A, TBC1D22B, TBC1D4, TBC1D5, TEC, TFRC, TIAM1, TJP1, TJP2, TLN1, TLN2, TM9SF1, TMED10, TNFAIP8,
TOM1, TP53BP2, TPD52L1, TPX2, TRAPPC3, TRAPPC4, TRIM24, TRIM28, TRIM32, TRIM54, TRIM55, TRIM63, TRIP11, TRRAP, TSC1, TSC2, TSEN2, TTC28, TXLNA, TXLNG, UBC, UBE2G1, UBE2I, UCHL3, UHRF1,
ULK3, UNC93B1, URGCP, USE1, USH1C, USP15, USP21, USP22, USP28, USP4, USP54, USP9X, VAC14, VAMP3, VAMP7, VAMP8, VAPA, VAPB, VASP, VAV2, VIPAS39, VPS16, VPS18, VPS25, VPS26A,
VPS28, VPS29, VPS33A, VPS33B, VPS35, VPS36, VPS37B, VPS4A, VPS4B, VPS51, VTA1, VTI1A, WASF2, WASHC2A, WASL, WDR62, WNK1, WNT3A, XPO4, XPO7, XPOT, YWHAB, YWHAE, YWHAG, YWHAH,
YWHAQ, YWHAZ, ZCCHC8, ZFP36L2, ZFPL1, ZFYVE1, ZW10, ZWILCH, ZWINT

Gene list: USP8
ubiquitin specific peptidase 8. This gene encodes a protein that belongs to the ubiquitin-specific processing protease family of proteins. The encoded protein is thought to regulate the morphology of the endosome by ubiquitination of proteins on this organelle and is involved in cargo sorting and membrane trafficking at the early endosome stage. This protein is required for the cell to enter the S phase of the cell cycle and also functions as a positive regulator in the Hedgehog signaling pathway in development. Pseudogenes of this gene are present on chromosomes 2 and 6. Alternate splicing results in multiple transcript variants. [provided by RefSeq, Sep 2013] (NCBI Entrez Gene Database, 9101)
Link: http://www.ncbi.nlm.nih.gov/gene/9101
